# 16597596-TableS1-6

Organism: Homo sapiens
Source: Harmonizome dataset GeneSigDB Published Gene Signatures
Set type: PubMedID
Association: gene-PubMedID associations by PubMedID of publication reporting gene signature
Measurement: association by data aggregation

Genes (44):
- NCF1 (neutrophil cytosolic factor 1)
- OSTF1 (osteoclast stimulating factor 1)
- HCK (HCK proto-oncogene, Src family tyrosine kinase)
- FCGR2A (Fc gamma receptor IIa)
- AP1S2 (adaptor related protein complex 1 subunit sigma 2)
- VCAN (versican)
- DNAAF4 (dynein axonemal assembly factor 4)
- UBE2D1 (ubiquitin conjugating enzyme E2 D1)
- FBP1 (fructose-bisphosphatase 1)
- CX3CR1 (C-X3-C motif chemokine receptor 1)
- CCND2 (cyclin D2)
- CCR1 (C-C motif chemokine receptor 1)
- HK3 (hexokinase 3)
- LILRB2 (leukocyte immunoglobulin like receptor B2)
- CASP1 (caspase 1)
- SAMHD1 (SAM and HD domain containing deoxynucleoside triphosphate triphosphohydrolase 1)
- CYBB (cytochrome b-245 beta chain)
- ANXA2 (annexin A2)
- EPB41L3 (erythrocyte membrane protein band 4.1 like 3)
- CD1D (CD1d molecule)
- LILRA6 (leukocyte immunoglobulin like receptor A6)
- HNMT (histamine N-methyltransferase)
- GNS (glucosamine (N-acetyl)-6-sulfatase)
- VNN2 (vanin 2)
- CTSZ (cathepsin Z)
- LILRA1 (leukocyte immunoglobulin like receptor A1)
- MYOF (myoferlin)
- GAA (alpha glucosidase)
- ENTPD1 (ectonucleoside triphosphate diphosphohydrolase 1)
- FGL2 (fibrinogen like 2)
- CTSH (cathepsin H)
- CAST (calpastatin)
- NCF2 (neutrophil cytosolic factor 2)
- PSAP (prosaposin)
- CD86 (CD86 molecule)
- PGAM4 (phosphoglycerate mutase family member 4)
- PTAFR (platelet activating factor receptor)
- AOAH (acyloxyacyl hydrolase)
- FTLP3 (ferritin light chain pseudogene 3)
- CAMK1 (calcium/calmodulin dependent protein kinase I)
- TLR5 (toll like receptor 5)
- FGR (FGR proto-oncogene, Src family tyrosine kinase)
- STS (steroid sulfatase)
- SIRPB1 (signal regulatory protein beta 1)

Study: PMID:16597596
Link: http://genesigdb.org/genesigdb/signaturedetail.jsp?signatureId=16597596-TableS1-6
